Transcription factor: TBX5 (T-box transcription factor 5)
Species: Homo sapiens
Database: ChEA3 tissue library, skin
Content: genes co-expressed with the factor in samples of this tissue

Co-expressed genes (300):
MYLK, FLT3LG, POLN, MEIS1, PCDHGA8, PRXL2C, MDS2, AC019109.1, RP11-229P13.2, RP11-270M14.1, CYP3A43, GAPDHP72, LGALS1, RP11-153I24.5, BCL2L15, LILRA2, HECW1, FAM114A1, VAMP5, PDILT, RP11-169K16.8, GPX8, RPS27L, ZNF835, AC110926.4,
MAB21L1, DSEL, NOTO, MARCKS, IFITM2, SGCB, FAM221B, ABHD1, FCRL2, TMEM266, TRIM5, TBXA2R, VSIG1, AC016712.1, PSPN, GLT8D2, RP11-77H9.1, KCNG4, EEF1A1P14, SEC31A, SPIB, ACTG1P9, CFAP97D1, SGIP1, GP2,
KCTD19, ADRA1A, SLC28A2, EEF1A1P8, MTCO1P25, TMSB4XP4, C1orf167, BICC1, PTGES3L, HOXA10, EEF1A1P25, OTUD6A, MTCO1P53, RHBG, RP11-288E14.2, WBP2NL, ATP1A4, RP11-566K19.12, DAND5, CDH18, UTP11, TMEM191C, RAB3B, RP11-553P9.1, WNT5A,
TBX3, DPYSL2, SEC22B, DOCK5, DACT3, TWSG1, KDELR3, ZNF843, CALU, PGA3, CTD-2521M24.4, KCNA7, AC063976.7, RPS6P20, HAMP, MINAR2, TMPRSS11BNL, PDCD6IPP2, IYD, RP11-44D5.1, SCIMP, STMND1, RP11-390M11.1, FRRS1L, CTC-543D15.1,
RPL5P8, TTC16, MARCKSL1P2, TMEM52B, CMB9-22P13.1, F2RL3, TMEM263, SVOP, RUNX1T1, FMN2, SLC26A8, SLC12A3, SRARP, MYT1L, NCMAP, TERB1, EEF1A1P38, RP11-58E21.1, FRMPD3, MAP1A, GRIA3, PHKG1, RP11-208P4.1, RSPH10B2, OSTC,
RP11-644F5.10, SRP14, ANKS1B, SAR1A, CABP4, S1PR2, PABIR3, AC156455.2, RAP2B, RP11-111F16.2, RP11-124D2.7, TBC1D27P, SLAMF6, PRR27, TCF23, GRM6, EEF1GP1, LRRC36, SIM1, LRTOMT, LYL1, A1BG, FTLP2, Z97634.3, HMGB1P8,
LINC03042, GAPDHP28, RP11-333E13.4, ACOXL, SLIT2, NLRP12, ABCC6, GAPDHP74, NAP1L6P, HOXA13, YIPF5, SEPTIN11, ADGRD2, CYP1A2, OLA1P2, ID2, RP11-64K7.1, IAPP, RP11-809N15.3, ARMC9, NYAP2, PCDH18, ANKRD40, CTD-3105H18.18, MAP7D3,
VPS29, ZNF713, ACBD7, SEC14L4, COX7A1, NIBAN3, MT1B, SPATA31A7, GAPDHP70, EEF1GP5, SWSAP1, NPFFR1, MEFV, CEACAM22P, RPS16P9, TWIST1, FTLP3, RPL3P3, PLA2G2C, SNTG1, RP11-586D19.1, CCDC200, RPL5P3, PKIG, RPL21P111,
KIRREL3, AC018738.2, TAF1L, TMEM105, CAP2, TMEM130, RPL15P18, ARID5B, SPACA6, ANKRD62, ZDHHC8BP, TTC39C, RP11-480I12.9, AL353898.1, SIGLEC11, RP11-15G8.1, RP11-234B24.6, ASB18, LGSN, AL354828.2, MORF4L1, IAH1, WASHC3, KBTBD12, NBPF17P,
CATIP, ANXA2P3, TLCD3B, CTTN, BAG2, ACSL6, FFAR4, RP11-346I3.2, SELENOM, TCEAL9, AP006285.1, AP006285.2, CAMK2D, COA8, RP11-9D8.1, ONECUT3, PSME2P2, AIRE, WHAMM, EEF1A1P22, XKR5, AC012454.4, FAP, BNIP3P37, PDGFC,
BEND2, EEF1A1P2, ALDOAP2, ADAM3A, PDE4C, TLR10, TMEM106A, ZNF490, SKP1, APPL2, OPN1SW, OTOA, RP11-665C16.9, NUGGC, RPL7P6, C6orf62, CIROZ, C14orf119, SNX5P1, CSTL1, HMGB1P39, REXO2, MYL10, SPCS2P4, C5AR2,
ZNF230, NPHS1, P2RX5-TAX1BP3, PDZD7, ATP6V0D2, TLK1, ELOCP33, FCAR, DDR2, HSCB, PRR16, RPS3AP49, AARD, MTND4P30, NR1I3, NOS2P3, RP11-169L17.3, CFL2, WASHC2EP, GOLIM4, AICDA, AQP6, SYT5, PBLD, BNIP3P28
